# CCNG1

Organism: Homo sapiens
Source: miEAA, NPInter precursor

microRNAs (7):
hsa-mir-107, hsa-mir-181c, hsa-mir-181d, hsa-mir-24-1, hsa-mir-421, hsa-mir-6838, hsa-mir-99b
